Gene set: PMC10513492__F7
Species: Homo sapiens
Database: Harmonizome dataset PFOCR Pathway Figure Associations 2024
Description: Lipid and atherosclerosis and (B) AGE-RAGE signaling pathway in diabetic complications map of Chaihu Anxin Capsule for their potential treatment of depression (Pathway Figure Optical Character Recognition, )
Study: PMC10513492
Link: https://pfocr.wikipathways.org/figures/PMC10513492__F7.html
Set type: pathway
Association: protein-pathway associations extracted from figures in published literature
Measurement: association by literature curation

Genes (7):
EGR1, IRF3, NLRP3, SELL, TH, TIRAP, TNF
